negative regulation of very-low-density lipoprotein particle remodeling
Macaca mulatta, Gene Ontology annotations

Any process that decreases the rate, frequency or extent of very-low-density lipoprotein particle remodeling. Very-low-density lipoprotein particle remodeling is the acquisition, loss or modification of a protein or lipid within a very-low-density lipoprotein particle, including the hydrolysis of triglyceride by hepatic lipase or lipoprotein lipase and the subsequent loss of free fatty acid.

Identifier: GO:0010903
Synonyms: negative regulation of very-low-density lipoprotein particle remodelling; negative regulation of VLDL remodeling; negative regulation of VLDL remodelling
Parent terms: is a regulation of very-low-density lipoprotein particle remodeling; is a negative regulation of cellular component organization; is a negative regulation of multicellular organismal process
Regulates: negatively regulates very-low-density lipoprotein particle remodeling
Aspect: biological process
Evidence codes: IEA electronic annotation

Genes annotated directly: involved in, IEA (4):
ANGPTL3 ANGPTL4 APOA1 APOA2
